actomyosin structure organization (GO:0031032)
Caenorhabditis elegans, WormEnrichr library GO Biological Process AutoRIF

Set type: genes linked to the term through PubMed papers that mention both

Genes (9):
sma-1, let-502, unc-22, mrck-1, mlc-4, vab-19, pak-1, mlc-5, unc-54
